riboflavin kinase activity
Xenopus laevis, Gene Ontology annotations

Catalysis of the reaction: ATP + riboflavin = ADP + FMN + 2 H+.

Identifier: GO:0008531
Parent terms: is a kinase activity; is a phosphotransferase activity, alcohol group as acceptor
Aspect: molecular function
Evidence codes: IEA electronic annotation

Genes annotated directly (2):
- rfk.L (riboflavin kinase L homeolog): enables, IEA
- rfk.S (riboflavin kinase S homeolog): enables, IEA
